Organism: Homo sapiens
Source: Enrichr library BioPlex 2017
Set type: proteins that physically interact with the named protein or belong to its complex
Resource: http://bioplex.hms.harvard.edu/

Genes (17):
BMP1, CCDC120, CRIPTO, GDNF, GLIPR1L2, INSL6, JPH4, MRPL38, MRPL4, PDGFD, PIGT, PRG2, PRG3, PRICKLE3, RMND5A, TIGD5, TMEM70

Gene list: MAEA
